# abnormal mandibular angle morphology

Organism: Mus musculus (genes given as human orthologs)
Source: Harmonizome dataset MPO Gene-Phenotype Associations
Set type: phenotype
Association: gene-phenotype associations from phenotyping studies of knockout mice
Measurement: association by various assays depending on phenotype

any structural anomaly of the portion of the mandible where the body of the mandible (horizontal portion) and the rami (perpendicular portions) meet; these normally unite nearly at right angles (Mammalian Phenotype Ontology, MP_0004596)

Genes (8):
- CHRD (chordin)
- CTSK (cathepsin K)
- DLX5 (distal-less homeobox 5)
- DLX6 (distal-less homeobox 6)
- HAND2 (heart and neural crest derivatives expressed 2)
- ROR2 (ROR family WNT receptor 2)
- RSPO2 (R-spondin 2)
- TGFB2 (transforming growth factor beta 2)

Link: http://www.informatics.jax.org/searches/Phat.cgi?id=MP:0004596
